Pathway: Signal amplification
Species: Rattus norvegicus
Database: Reactome, Enrichment Map gene sets
Identifier: R-RNO-392518.1
Note: members projected from human orthologs

Genes (30):
Gng7 Gng12 P2ry1 Gna15 Gnb3 Gnai1 Tbxa2r Src Gnb5 Gnb4 Gng11 Gnb1 Gna11 Gnaq Mapk14 Gnat3 Gng8 Gna14 Gng3 Gna13 Gng5 Aamp Gnb2 Gng10-ps1 Gnai3
Pla2g4a Gngt1 Gng4 P2ry12 Gnai2
